Organism: Xenopus tropicalis
Source: Alliance of Genome Resources disease annotations
Evidence codes: IEA electronic annotation

Associated genes (1):
- ak9 (adenylate kinase 9): implicated via orthology, IEA based on AK9 (Hsa)

Disease: spermatogenic failure 89
A spermatogenic failure characterized by severely reduced progressive motility of sperm that has material basis in homozygous or compound heterozygous mutation in the AK9 gene on chromosome 6q21.
Identifier: DOID:0070588
Synonyms: SPGF89
Parent terms: is a autosomal recessive disease; is a spermatogenic failure
